metal-dependent deubiquitinase activity
Rattus norvegicus, Gene Ontology annotations

An metal-dependent isopeptidase activity that cleaves ubiquitin from a target protein to which it is conjugated.

Identifier: GO:0140492
Synonyms: metal-dependent ubiquitin-like hydrolase activity; metal-dependent ubiquitinyl-like hydrolase activity
Parent terms: is a metallopeptidase activity; is a deubiquitinase activity
Aspect: molecular function
Evidence codes: IBA biological aspect of ancestor; IEA electronic annotation; ISO sequence orthology; ISS sequence or structural similarity

Genes annotated directly (10):
- Mysm1 (myb-like, SWIRM and MPN domains 1): enables, ISO
- Psmd14 (proteasome 26S subunit, non-ATPase 14): enables, IEA; ISO
- Brcc3dc (BRCA1/BRCA2-containing complex, subunit 3, domain containing): enables, IBA; IEA
- Eif3f (eukaryotic translation initiation factor 3, subunit F): enables, IBA; IEA; ISO
- Eif3h (eukaryotic translation initiation factor 3, subunit H): enables, IBA; ISO
- Brcc3 (BRCA1/BRCA2-containing complex subunit 3): enables, ISS; IBA; IEA; ISO
- Mpnd (MPN domain containing): enables, IBA
- Stambpl1 (STAM binding protein-like 1): enables, IEA
- Stambp (Stam binding protein): enables, IEA
- Cops5 (COP9 signalosome subunit 5): enables, IBA; IEA; ISO
